Organism: Mus musculus
Source: miEAA, NPInter mature

microRNAs (1):
mmu-miR-6240

microRNA set: Hist3h2ba
